# endocardial cushion to mesenchymal transition (GO:0090500)

Organism: Homo sapiens
Source: miEAA, GO Annotations indirect mature

microRNAs (123):
- hsa-miR-372-5p
- hsa-miR-188-3p
- hsa-miR-6724-5p
- hsa-miR-302e
- hsa-miR-1224-3p
- hsa-miR-1228-5p
- hsa-miR-202-3p
- hsa-miR-5589-5p
- hsa-miR-4659a-3p
- hsa-miR-4668-3p
- hsa-miR-500a-5p
- hsa-miR-6817-3p
- hsa-miR-520d-3p
- hsa-miR-6773-5p
- hsa-miR-940
- hsa-miR-501-5p
- hsa-miR-3180-3p
- hsa-miR-4692
- hsa-miR-6833-3p
- hsa-miR-512-3p
- hsa-miR-3133
- hsa-miR-6756-3p
- hsa-let-7a-5p
- hsa-miR-3922-3p
- hsa-miR-4768-5p
- hsa-miR-5787
- hsa-miR-5004-5p
- hsa-miR-7110-3p
- hsa-miR-6744-3p
- hsa-miR-627-3p
- hsa-miR-1237-5p
- hsa-let-7b-5p
- hsa-miR-532-3p
- hsa-miR-106a-5p
- hsa-miR-5003-3p
- hsa-miR-1245a
- hsa-miR-502-5p
- hsa-miR-6811-5p
- hsa-miR-186-3p
- hsa-miR-4763-3p
- hsa-miR-6893-5p
- hsa-miR-519d-3p
- hsa-miR-373-3p
- hsa-miR-7160-5p
- hsa-miR-4511
- hsa-miR-106b-5p
- hsa-miR-6878-3p
- hsa-miR-26b-5p
- hsa-miR-6877-5p
- hsa-miR-1207-5p
- hsa-miR-520e-3p
- hsa-miR-520c-3p
- hsa-miR-1909-3p
- hsa-miR-6846-5p
- hsa-miR-8079
- hsa-miR-372-3p
- hsa-miR-4514
- hsa-miR-378a-5p
- hsa-miR-520g-3p
- hsa-miR-4753-5p
- hsa-miR-486-3p
- hsa-miR-6511b-5p
- hsa-miR-3127-3p
- hsa-miR-25-5p
- hsa-miR-6816-5p
- hsa-miR-520h
- hsa-miR-302d-3p
- hsa-miR-7107-5p
- hsa-miR-3180
- hsa-miR-93-5p
- hsa-miR-637
- hsa-miR-150-5p
- hsa-miR-6808-5p
- hsa-miR-6513-3p
- hsa-miR-6722-3p
- hsa-miR-640
- hsa-miR-8073
- hsa-miR-4697-5p
- hsa-miR-371a-5p
- hsa-miR-4781-5p
- hsa-miR-302a-3p
- hsa-miR-4659b-3p
- hsa-miR-204-5p
- hsa-miR-658
- hsa-miR-4684-5p
- hsa-miR-520b-3p
- hsa-miR-3176
- hsa-miR-8063
- hsa-miR-296-5p
- hsa-miR-4698
- hsa-miR-488-3p
- hsa-miR-6823-5p
- hsa-miR-6821-3p
- hsa-miR-6790-3p
- hsa-miR-6873-3p
- hsa-miR-4757-5p
- hsa-miR-6848-5p
- hsa-miR-1234-3p
- hsa-miR-128-1-5p
- hsa-miR-221-5p
- hsa-miR-1224-5p
- hsa-miR-4751
- hsa-miR-20b-5p
- hsa-miR-302c-3p
- hsa-miR-5581-3p
- hsa-miR-302b-3p
- hsa-miR-342-5p
- hsa-miR-3196
- hsa-miR-17-5p
- hsa-miR-4731-5p
- hsa-miR-4690-5p
- hsa-miR-2114-3p
- hsa-miR-128-2-5p
- hsa-miR-6875-3p
- hsa-miR-5088-3p
- hsa-miR-20a-5p
- hsa-miR-4505
- hsa-miR-526b-3p
- hsa-miR-942-5p
- hsa-miR-6721-5p
- hsa-miR-520a-3p
- hsa-miR-4488
- hsa-miR-6778-3p
